GO term: phosphatidylcholine phospholipase C activity
Species: Saccharomyces cerevisiae S288C
Database: Gene Ontology annotations
Description: Catalysis of the reaction: a 1,2-diacyl-sn-glycero-3-phosphocholine + H2O = a 1,2-diacyl-sn-glycerol + H+ + phosphocholine.
Identifier: GO:0034480
Synonyms: phosphatidylcholine phospholipase C-type activity; phospholipase C, acting on phosphatidylcholine
Parent terms: is a C-type glycerophospholipase activity
Aspect: molecular function
Evidence codes: RCA reviewed computational analysis

Genes annotated directly (1):
- ISC1 (inositol phosphosphingolipid phospholipase): enables, RCA (part of phospholipid catabolic process; occurs in cytosol; has input water; has input phosphatidylcholine; has output hydron)
